Set: PPP2R5D
Species: Homo sapiens
Database: Harmonizome dataset Pathway Commons Protein-Protein Interactions
Description: protein phosphatase 2, regulatory subunit B', delta. The product of this gene belongs to the phosphatase 2A regulatory subunit B family. Protein phosphatase 2A is one of the four major Ser/Thr phosphatases, and it is implicated in the negative control of cell growth and division. It consists of a common heteromeric core enzyme, which is composed of a catalytic subunit and a constant regulatory subunit, that associates with a variety of regulatory subunits. The B regulatory subunit might modulate substrate selectivity and catalytic activity. This gene encodes a delta isoform of the regulatory subunit B56 subfamily. Alternatively spliced transcript variants encoding different isoforms have been identified. [provided by RefSeq, Jul 2008] (NCBI Entrez Gene Database, 5528)
Link: http://www.ncbi.nlm.nih.gov/gene/5528
Set type: interacting protein
Association: protein-protein associations from low-throughput or high-throughput protein-protein interaction data
Measurement: association by data aggregation

Genes (303):
ABLIM1 AGAP3 AKT1 AKT2 AKT3 AMPD2 ANKLE2 APC ARAF ARHGEF2 ARL2 ARPC1B ARPC2 AXIN1 BAD BAIAP2 BHLHE40 BLTP3B BRAF CAMKK1 CBL CCDC6 CCNB1 CCNB2 CCT2
CCT3 CCT4 CCT5 CCT6A CCT7 CCT8 CDC25C CDC42EP1 CDK1 CDK16 CDK17 CDK18 CEP170 CEP170B CEP43 CHEK1 CHEK2 CIP2A CLASP1 CLASP2 CRTC2 CRTC3 CSNK2B CTNNB1 CTTNBP2
CTTNBP2NL CYFIP2 CYLD DDX6 DENND1A DENND4A DENND4C DHPS DHX38 DMTN DOCK11 DVL1 DZIP1 EDC3 EIF4A1 EIF4E2 EPB41L3 ESPL1 EXO1 FECH FEN1 FOXO3 FRAT1 FRAT2 GAPVD1
GARRE1 GIGYF1 GIGYF2 GLYATL3 GOPC GRIP1 GSK3B HAND1 HAND2 HDAC4 HDAC5 HDAC7 HECTD1 HGS HSPA5 IFIH1 IGBP1 IRS2 IRS4 KIAA0930 KIAA1671 KIF1B KIF1C KLC2 KLC4
KSR1 LARP1 LIMA1 LMO7 LPP LUZP1 MAD2L1 MAP1B MAP2K1 MAP2K2 MAP3K2 MAP3K3 MAPK1 MAPK3 MAPK7 MARK1 MARK2 MARK3 MAST2 MLXIPL MOB4 MTMR12 MTREX NADK NAV1
NCKAP1 NCKIPSD NEK1 NELFA NELFB NF1 NIF3L1 NKD1 PAK4 PARP8 PDPK1 PFDN2 PFDN5 PFDN6 PFKFB1 PFKFB2 PHLDB2 PI4KB PIK3C2A PKP2 PLEKHA5 PLEKHA7 PPFIA1 PPFIA2 PPFIA3
PPFIBP1 PPM1H PPME1 PPP1R1B PPP2CA PPP2CB PPP2R1A PPP2R1B PPP2R2A PPP2R2D PPP2R3A PPP2R3B PPP2R5A PPP2R5B PPP2R5C PPP2R5E PPP4C PPP4R1 PPP4R2 PPP4R3A PPP4R3B PPP4R4 PRDX1 PRDX2 PRKACA
PRR14L PSMA1 PSMA2 PSMA3 PSMA4 PSMA5 PSMA6 PSMA7 PSMA8 PSMB1 PSMB10 PSMB2 PSMB3 PSMB4 PSMB5 PSMB6 PSMB7 PSMB8 PSMB9 PSMC1 PSMC2 PSMC3 PSMC4 PSMC5 PSMC6
PSMD1 PSMD10 PSMD11 PSMD12 PSMD13 PSMD14 PSMD2 PSMD3 PSMD4 PSMD5 PSMD6 PSMD7 PSMD8 PSMD9 PSME1 PSME2 PSME3 PSME4 PSMF1 PTPA PTPN13 PTPN14 PUM1 R3HDM1 R3HDM2
RAB11FIP1 RAB11FIP2 RAF1 RALGPS2 RANGAP1 RAPGEF6 RASAL2 RBM7 REEP4 RICTOR RORC RPA2 RTKN S100A9 SACK1B SAMD4A SAMD4B SERTAD4 SET SGO1 SGO2 SH3GLB1 SH3PXD2A SH3RF1 SH3RF3
SHKBP1 SHROOM3 SIKE1 SIPA1L3 SLMAP SNCA SORBS1 SORBS2 SOX2 SRGAP2 STAG2 STAM STAT1 STAT2 STK3 STRIP1 STRN STRN3 STRN4 SUMO2 TAF1 TANC2 TBC1D1 TBC1D22A TBC1D22B
TBC1D4 TBC1D5 TCP1 TH TP53BP2 TPD52L1 TPD52L2 TRIM32 TSC2 TTC28 TUBA1A TUBA1C TUBB UBC USP54 USP8 VBP1 VIPAS39 VPS33B WNK1 YWHAB YWHAE YWHAG YWHAH YWHAQ
YWHAZ ZCCHC8 ZFP36L2
